# GOMF_DNA_EXONUCLEASE_ACTIVITY

Organism: Homo sapiens
Source: MSigDB 2026.2.Hs, GO molecular function

DNA exonuclease activity

Members (29):
AEN, APEX1, APEX2, DCLRE1A, DCLRE1B, DCLRE1C, EXD2, EXO1, EXO5, FEN1, ISG20, MEIOB, MGME1, MRE11, NME1, NME5, NME7, NME8, PLD3, PLD4, POLD1, POLE, POLG, RAD9A, REXO2,
TATDN1, TATDN3, TREX1, TREX2

Exact source: GO:0004529
